GO term: oxidoreductase activity, acting on paired donors, with incorporation or reduction of molecular oxygen, NAD(P)H as one donor, and incorporation of one atom of oxygen
Species: Danio rerio
Database: Gene Ontology annotations
Description: Catalysis of an oxidation-reduction (redox) reaction in which hydrogen or electrons are transferred from NADH or NADPH and one other donor, and one atom of oxygen is incorporated into one donor.
Identifier: GO:0016709
Parent terms: is a monooxygenase activity; is a oxidoreductase activity, acting on paired donors, with incorporation or reduction of molecular oxygen
Child terms with annotated genes: N,N-dimethylaniline monooxygenase activity (1); kynurenine 3-monooxygenase activity (1); nitric-oxide synthase activity (2); F-actin monooxygenase activity (5)
Aspect: molecular function
Evidence codes: IBA biological aspect of ancestor; ISS sequence or structural similarity

Genes annotated directly (5):
- mical3a (microtubule associated monooxygenase, calponin and LIM domain containing 3a): enables, ISS; IBA
- mical2a (microtubule associated monooxygenase, calponin and LIM domain containing 2a): enables, IBA
- mical2b (microtubule associated monooxygenase, calponin and LIM domain containing 2b): enables, IBA
- mical1 (microtubule associated monooxygenase, calponin and LIM domain containing 1): enables, ISS; IBA
- mical3b (microtubule associated monooxygenase, calponin and LIM domain containing 3b): enables, ISS; IBA

Further genes annotated to more specific terms (4):
kmo, nos1, si:dkey-239i20.2, ubiad1
